# epithelial structure maintenance

Organism: Homo sapiens
Source: Harmonizome dataset GO Biological Process Annotations 2023
Set type: biological process
Association: gene-biological process associations from curated gene annotations
Measurement: association by literature curation

A tissue homeostatic process required for the maintenance of epithelial structure. (Gene Ontology, GO_0010669)

Genes (20):
- CRACD (capping protein inhibiting regulator of actin dynamics)
- CXADR (CXADR cell adhesion molecule)
- ILDR1 (immunoglobulin like domain containing receptor 1)
- LACRT (lacritin)
- LSR (lipolysis stimulated lipoprotein receptor)
- MUC13 (mucin 13, cell surface associated)
- MUC2 (mucin 2, oligomeric mucus/gel-forming)
- MUC4 (mucin 4, cell surface associated)
- MUC6 (mucin 6, oligomeric mucus/gel-forming (gene/pseudogene))
- NOD2 (nucleotide binding oligomerization domain containing 2)
- PBLD (phenazine biosynthesis like protein domain containing)
- PIWIL4 (piwi like RNA-mediated gene silencing 4)
- POLR2D (RNA polymerase II subunit D)
- SERPINA3 (serpin family A member 3)
- STRAP (serine/threonine kinase receptor associated protein)
- TFF1 (trefoil factor 1)
- TFF2 (trefoil factor 2)
- TFF3 (trefoil factor 3)
- TLR9 (toll like receptor 9)
- VSIG1 (V-set and immunoglobulin domain containing 1)

Link: http://amigo.geneontology.org/amigo/term/GO_0010669
